# histone H4K12 acetyltransferase activity

Organism: Candida parapsilosis CDC317
Source: Gene Ontology annotations
Aspect: molecular function
Evidence codes: IEA electronic annotation

Catalysis of the reaction: acetyl-CoA + histone H4 L-lysine (position 12) = CoA + histone H4 N6-acetyl-L-lysine (position 12).

Genes annotated directly (1):
- HAT1 (histone acetyltransferase catalytic subunit): enables, IEA

Identifier: GO:0043997
Synonyms: histone acetylase activity (H4-K12 specific); histone acetyltransferase activity (H4-K12 specific); histone H4-K12 acetyltransferase activity; histone lysine N-acetyltransferase activity (H4-K12 specific)
Parent terms: is a histone H4 acetyltransferase activity
